Organism: Drosophila melanogaster
Source: FlyBase phenotype annotations (phenotypic class, or the anatomical structure affected)

Genes whose perturbation gives this phenotype (1):
- Pld (Phospholipase D): Pld<null> PMID:17156430

Phenotype: Golgi-associated vesicle
